MP:0001074 abnormal vagus nerve morphology
Mus musculus, Enrichr library MGI Mammalian Phenotype 2017

Set type: genes associated with a phenotype

Genes (16):
Nkx2-9 Cln8 Egr2 Nrg1 Hoxa1 Plxna4 Chd7 Hoxb Tbx1 Dst Hoxa2 Phox2b Fbln1 Sema3a Grb2 Slc5a3
